# Multicentric osteolysis nephropathy

Organism: Homo sapiens
Source: Enrichr library Rare Diseases AutoRIF ARCHS4 Predictions
Set type: genes associated with a disease
Resource: https://amp.pharm.mssm.edu/geneshot/

Genes (200):
ABCC1, ABL1, ACTN1, ACTN4, ADAM9, ADGRA2, AFAP1, AFF4, AHNAK, AKT1, ANKRD52, ANO6, APP, ARHGAP35, ARHGEF11, ARHGEF17, ATP2B4, ATRN, BCAR1, BCL9L, BLTP2, BMP1, CAPN2, CAVIN1, CD151,
CD81, CDC42BPB, CENPB, CHPF, CHPF2, CHST3, CIC, CKAP4, CLIC4, CNOT12, COL12A1, COL16A1, COL18A1, COL1A1, COL4A2, COL5A1, COL5A2, COL6A1, COL6A2, CRIM1, CRTAP, CTNNA1, CYFIP1, CYTH3, DAG1,
DAPK3, DVL3, DYNC1H1, ECE1, EFEMP2, EHD2, EIF4G1, EMILIN1, EPAS1, ERF, EVC, EXT1, FBN1, FKBP10, FLII, FLNA, FN1, FNDC3B, FOSL2, FRMD6, FSTL1, GAA, GALNT2, GANAB, GAS6,
GNG12, GPC1, GPR107, GTF3C1, H6PD, HDLBP, HEG1, IGF2R, INF2, INPPL1, INTS1, IRS1, ITGA3, ITGB1, ITGB5, JCAD, KANK2, KDM5C, KIF13A, KIF1C, KIRREL1, LAMB1, LAMB2, LAMC1, LAMP1,
LASP1, LMNA, LOXL1, LOXL2, LRP1, LRP10, LTBP2, LTBP3, MAP3K6, MAP4, MGAT4B, MICAL2, MINK1, MMP14, MOGS, MPRIP, MRC2, MXRA8, MYH9, MYL9, MYLK, MYO1C, MYO9B, MYOF, NCOR2,
NDST1, NFE2L1, NIBAN2, NID1, NOP9, NOTCH2, NUCB1, NUMA1, OSMR, PALM2AKAP2, PARVA, PDGFRB, PHRF1, PIEZO1, PLEC, PLOD1, PLXNA1, PLXNB2, PLXND1, PNPLA6, POFUT2, PTK7, PVR, PXDC1, PXDN,
RAB11FIP5, RP11-958N24.1, RRBP1, SCAF1, SCARF2, SDF4, SEC16A, SEC61A1, SELENON, SEPTIN9, SERPINH1, SH3BP4, SH3PXD2A, SH3PXD2B, SHC1, SKI, SLC12A4, SLC39A7, SLC4A2, SMTN, SNX33, SPTBN1, SUPT6H, SURF4, SYDE1,
TAGLN, TAOK2, TBC1D2B, TBC1D9B, TEAD1, TFE3, TGFBR2, THBS1, TIMP2, TLN1, TMEM184B, TNRC18, TNS3, TPM4, TRAM2, TRIO, TTYH3, UBR4, UPF1, VASN, WDR1, ZC3H7B, ZDHHC5, ZNF469, ZSWIM8
